Organism: Homo sapiens
Source: ChEA3 tissue library, upper GI
Content: genes co-expressed with the factor in samples of this tissue

Co-expressed genes (300):
LRRC37A7P, RPS4XP23, RP11-306I1.1, FAM153A, AC012671.2, RP3-347M6.1, POTEB3, CFAP144P1, RP11-241F15.10, RPS20P24, CERT1, PPIAL4A, RP11-420H19.3, RP11-404O13.4, AC010677.5, BTG3P1, RPL18AP3, PLCH1, C11orf98, TMEM89, ZSCAN18, CRYBB3, FCRL1, PRSS54, C19orf25,
TNFRSF25, C16orf86, TNNT3, KIAA0319L, CCDC200, RPS10P20, WSB1, MNX1, SPMIP4, FAM238B, TMED8, ELF2, RP3-455J7.3, TMEM161A, WNT5B, TCF24, WAC, RYK, FAM120B, BCORL1, SLC35E2B, NUP58, MSL1, GLUD1P2, STAG3L3,
ARHGAP30, CACNA2D3, CATSPER2P1, AP000275.65, HAUS7, ZNF487, MOG, POLE4, ARMC12, CTD-2213F21.1, AC018463.5, ST13P21, ZCRB1, AC018892.9, FAM185BP, POTEH, EID2, DNM1P34, RLBP1, TMEM132C, RTP4, CDH19, POLR2L, LRRC37A9P, BLZF1,
PRAMEF14, POLR3G, ATP6AP1, FAM106A, PRDX4, CHKB, ACTR6, AIPL1, CSNK2B, OR7E104P, PCDHGB9P, FBXO42, HERPUD2, RPS2P4, RBL1, TCF25, RPS20P32, ADM2, PPP1R2P4, IVD, RP11-228M15.1, RP11-216N21.1, RPS3AP42, DAP3P2, CBX3P5,
SDHDP1, AC079781.8, RPL29P28, RP11-113C12.8, DALRD3, AC008155.2, TBCAP1, RPL18AP14, BMP8A, RP11-56B16.2, PFN1P8, RTCA, UBXN2A, NUDT16, AL136097.1, RPL28, RP11-401E5.2, ANKAR, RP11-477E3.2, ST13P18, EEF1GP4, TMCC1, CTD-2522E6.4, JAKMIP2, IQCF1,
RP11-1166P10.6, GEMIN7, MKRN9P, ENAM, GLUD1P3, NIBAN3, EGFLAM, SYCP1, MTCO3P21, KHDC1L, TECPR2, BTN2A3P, RANBP6, C9, MKKS, APRT, RP11-8L18.3, MYCN, AC006014.8, ZDHHC1, AC107081.1, AP000295.9, DGCR6, GAPT, NCOA6,
ARL3, DRC10, CAPN12, IGF2BP1, APOC4-APOC2, RP4-706A16.3, HSPD1P2, HDAC10, FOXH1, EVL, SRSF10, SHTN1, ZPLD1, ANAPC4, FGFR3, RP11-638L3.4, MTDH, RPS23P10, ST3GAL5, ZNF599, RP3-415N12.1, NAGK, RBM43, SSBP2, CTB-134H23.2,
PEX2, DDX10, FAM220A, RP11-732A19.1, MYO19, ZXDC, HNRNPDL, NPM1P22, PROCA1, TAS2R10, DSCR8, ZNF791, RP11-6C10.1, RP1-99E18.2, PRADC1, TRPV4, RP11-220I1.4, PRPF38B, INSL4, HSD17B1P1, TIPE3, TRIM23, SPATA31G1, ZNF286A, RP11-47F1.1,
SASS6, ILDR1, RP11-70F11.2, TRPC4, RP4-640E24.1, ESPN, RPE65, ELP6, PCM1, TBR1, CYP11A1, RP11-687F6.4, ZNF558, SYN3, GTF3AP5, ZMAT1, HSPE1P7, ATP2A1, BDH1, ARID2, AC006445.6, CTC-559E9.6, SHCBP1L, RPL38, UNC5C,
TSC22D2, AC011380.8, TBCAP2, RPL29P7, RNASEH2A, THUMPD1, TMEM39B, CTD-2206N4.4, RAB24, POFUT4, CTC-512J12.7, PTPRK, RP11-709P2.1, SPDYE19P, UBE2Q2P2, FAM204A, CMAS, RPL12P14, SNX9, DEGS2, MTCO2P2, JRKL, ZNF780B, LDHBP1, VPS33A,
CHD9, RPL29P12, HNRNPA1P55, PPFIA2, RPL27AP, MED28P3, IGSF6, RP11-371A22.1, C20orf96, YTHDC1, ELOBP1, ZNF425, ZNF320, ZNF43, UPK3BL1, AGMO, SLC25A16, AGBL5, PMVK, HINFP, P2RX5-TAX1BP3, IGF2, MMP23A, TMEM25, TXNDC16,
DPP10, PMS2, RPS18P1, CSTL1, AC027612.3, JARID2, MCPH1, FBXO4, AC013474.4, ZMYND10, HMGA2, AOX2P, IFT81, ZNF224, RPLP1, BST1, SPICE1, GLMN, MRAP, BCAN, PJVK, TFB1M, RNF121, NEURL3, CNTFR

Transcription factor: IKZF4 (IKAROS family zinc finger 4)
